Organism: Homo sapiens
Source: DisGeNET, all sources
Class: Disease or Syndrome

Score 0.3 or more (1):
- NCF1 (neutrophil cytosolic factor 1)

Score below 0.1, mostly text-mined (64):
REN, CCL2, TNF, COL4A1, COX8A, IL6, PTGS2, TRA, P2RY12, ACTB, AGT, APOE, CD40, CD68, COL1A2, CPOX, CYBA, CFD, EMD, ENG, ESR1, ESR2, ETS1, GCY, GDF1,
GPER1, CXCL1, HMOX1, IL17A, KDR, NR3C2, MMP2, MMP9, MMP13, MPO, MT-CO2, NFKB1, NOS3, PCYT1A, PDE4A, PDGFRB, RNH1, ACSM3, XCL1, TCN2, TIMP1, TJP1, TLR4, TNFRSF1A, ARHGEF7,
COX5A, ADAMTS2, PTGES, PPP1R13L, ADAMTS13, NOX1, ASCC1, SHC3, ADAMTS12, MIR370, OCLN, CERNA3, MTCO2P12, H3P40

Disease: Cerebral Aneurysm
UMLS: C0917996
